# regulation of glycogen biosynthetic process

Organism: Homo sapiens
Source: Harmonizome dataset GO Biological Process Annotations 2025
Set type: biological process
Association: gene-biological process associations from curated gene annotations
Measurement: association by literature curation

Any process that modulates the frequency, rate or extent of the chemical reactions and pathways resulting in the formation of glycogen. (Gene Ontology, GO_0005979)

Genes (27):
STK39, PPP1R3B, MAP4K2, PPP1R3G, PPP1R3A, INPP5K, SORBS1, PPP1R3F, GSK3B, GRB10, GSK3A, DYRK2, AKT2, EPM2AIP1, INS, IGF2, IGF1, AKT1, ENPP1, SELENOS, INSR, PPP1R3C, IRS1, IRS2, PPP1R3D,
PPP1R3E, PTRH2

Link: http://amigo.geneontology.org/amigo/term/GO:0005979
